Organism: Sus scrofa
Source: Gene Ontology annotations
Aspect: molecular function
Evidence codes: IBA biological aspect of ancestor; IDA direct assay; IEA electronic annotation; ISS sequence or structural similarity

Genes annotated directly (1):
- RENBP (renin binding protein): enables, IDA PMID:8663114; IEA; ISS; IBA

GO term: N-acylglucosamine 2-epimerase activity
Catalysis of the reaction: N-acyl-D-glucosamine = N-acyl-D-mannosamine.
Identifier: GO:0050121
Parent terms: is a racemase and epimerase activity, acting on carbohydrates and derivatives
